double-stranded methylated DNA binding
Arabidopsis thaliana, Gene Ontology annotations

Binding to double-stranded methylated DNA. Methylation of cytosine or adenine in DNA is an important mechanism for establishing stable heritable epigenetic marks.

Identifier: GO:0010385
Parent terms: is a double-stranded DNA binding
Aspect: molecular function
Evidence codes: IDA direct assay; IEA electronic annotation; IPI physical interaction

Genes annotated directly (9):
- ORC1B (origin of replication complex 1B): enables, IDA PMID:19171893; IEA
- VIM1 (Zinc finger (C3HC4-type RING finger) family protein): enables, IDA PMID:17242155
- SUVH4 (histone-lysine N-methyltransferase, H3 lysine-9 specific SUVH4-like protein): enables, IDA PMID:17239600
- SUVH3 (histone-lysine N-methyltransferase, H3 lysine-9 specific SUVH3-like protein): enables, IDA PMID:30523112
- ROS4 (Acyl-CoA N-acyltransferase with RING/FYVE/PHD-type zinc finger protein): enables, IPI with AT1G26400 PMID:22700931
- SUVH5 (SU(VAR)3-9 homolog 5): enables, IDA PMID:21245167
- ORC1A (origin recognition complex 1): enables, IDA PMID:19171893; IEA
- ATXRCC1 (BRCT domain-containing DNA repair protein): enables, IDA PMID:23316050
- SUVH1 (SU(VAR)3-9 homolog 1): enables, IDA PMID:30523112
